Organism: Mus musculus
Source: CellMarker 2.0
Tissue: Breast
Condition: Breast Cancer

Marker genes (7):
- Pou5f1 (POU domain, class 5, transcription factor 1): reported as Oct4; review (PMID 31308046)
- Krt5 (keratin 5): experiment (PMID 32848220)
- Vimentin: experiment (PMID 32732875)
- Nanog (Nanog homeobox): review (PMID 31308046)
- Sox2 (SRY (sex determining region Y)-box 2): review (PMID 31308046)
- ALDH-1: review (PMID 31308046)
- Krt14 (keratin 14): reported as K14; experiment (PMID 31204299)

Cell type: Basal cell, Breast, Breast Cancer
Cell Ontology: CL:0000646
Papers: s-SHIP Promoter Expression Identifies Mouse Mammary Cancer Stem Cells. Stem cell reports 2019 (PMID 31204299) | SET Domain-Containing Protein 4 Epigenetically Controls Breast Cancer Stem Cell Quiescence. Cancer research 2019 (PMID 31308046) | Immunoprophylactic and immunotherapeutic control of hormone receptor-positive breast cancer. Nature communications 2020 (PMID 32732875) | Heterotypic cell-cell communication regulates glandular stem cell multipotency. Nature 2020 (PMID 32848220)
